Organism: Mus musculus
Source: miEAA, miRPathDB GO Biological process mature

microRNAs (9):
- mmu-miR-1191b-3p
- mmu-miR-1224-5p
- mmu-miR-130a-3p
- mmu-miR-130b-3p
- mmu-miR-301a-3p
- mmu-miR-3079-5p
- mmu-miR-34b-3p
- mmu-miR-466f-5p
- mmu-miR-7650-3p

microRNA set: retina homeostasis
